# 15817677-TableS1b

Organism: Homo sapiens
Source: Harmonizome dataset GeneSigDB Published Gene Signatures
Set type: PubMedID
Association: gene-PubMedID associations by PubMedID of publication reporting gene signature
Measurement: association by data aggregation

Genes (46):
- ACTN4 (actinin alpha 4)
- ARHGEF1 (Rho guanine nucleotide exchange factor 1)
- ATOSB (atos homolog B)
- BCR (BCR activator of RhoGEF and GTPase)
- BCRP6 (BCR pseudogene 6)
- CALR (calreticulin)
- CDK16 (cyclin dependent kinase 16)
- CLUH (CLUH binding protein of NUMT mRNA)
- CNOT3 (CCR4-NOT transcription complex subunit 3)
- DVL1 (dishevelled segment polarity protein 1)
- E2F4 (E2F transcription factor 4)
- EGFL8 (EGF like domain multiple 8)
- EIF4G1 (eukaryotic translation initiation factor 4 gamma 1)
- GNA12 (G protein subunit alpha 12)
- HMGA1 (high mobility group AT-hook 1)
- IGHV3-23 (immunoglobulin heavy variable 3-23)
- IGHV3-7 (immunoglobulin heavy variable 3-7)
- KCNAB2 (potassium voltage-gated channel subfamily A regulatory beta subunit 2)
- KDM5C (lysine demethylase 5C)
- MLH1 (mutL homolog 1)
- MYO9B (myosin IXB)
- PKMYT1 (protein kinase, membrane associated tyrosine/threonine 1)
- POR (cytochrome p450 oxidoreductase)
- PPP5C (protein phosphatase 5 catalytic subunit)
- PRKCSH (PRKCSH beta subunit of glucosidase II)
- PRRC2A (proline rich coiled-coil 2A)
- PTPN1 (protein tyrosine phosphatase non-receptor type 1)
- PTPN7 (protein tyrosine phosphatase non-receptor type 7)
- SAFB (scaffold attachment factor B)
- SASH3 (SAM and SH3 domain containing 3)
- SBNO2 (strawberry notch homolog 2)
- SLC25A42 (solute carrier family 25 member 42)
- SLC7A6 (solute carrier family 7 member 6)
- SMARCD1 (SWI/SNF related BAF chromatin remodeling complex subunit D1)
- SMG5 (SMG5 nonsense mediated mRNA decay factor)
- SRC (SRC proto-oncogene, non-receptor tyrosine kinase)
- STXBP2 (syntaxin binding protein 2)
- TK1 (thymidine kinase 1)
- TOMM40 (translocase of outer mitochondrial membrane 40)
- TOP3BP1 (DNA topoisomerase III beta pseudogene 1)
- TYMS (thymidylate synthetase)
- UBTF (upstream binding transcription factor)
- VCP (valosin containing protein)
- VDAC1 (voltage dependent anion channel 1)
- YKT6 (YKT6 vesicular SNARE protein)
- ZBTB48 (zinc finger and BTB domain containing 48)

Study: PMID:15817677
Link: http://genesigdb.org/genesigdb/signaturedetail.jsp?signatureId=15817677-TableS1b
